set1c/compass complex
Homo sapiens, Harmonizome dataset GO Cellular Component Annotations 2015

A conserved protein complex that catalyzes methylation of histone H3. In Saccharomyces the complex contains Shg1p, Sdc1p, Swd1p, Swd2p, Swd3p, Spp1p, Bre2p, and the trithorax-related Set1p; in mammals it contains the catalytic subunit (SETD1A or SETD1B), WDR5, WDR82, RBBP5, ASH2L/ASH2, CXXC1/CFP1, HCFC1 and DPY30. (Gene Ontology, GO_0048188)

Link: http://amigo.geneontology.org/amigo/term/GO:0048188
Set type: cellular component

Genes (9):
ASH2L, CXXC1, DPY30, HCFC1, RBBP5, SETD1A, SETD1B, WDR5, WDR82
